# ectodermal dysplasia 11A

Organism: Homo sapiens
Source: Rat Genome Database disease ontology annotations
Evidence codes: IAGP association of genotype and phenotype

A hypohidrotic ectodermal dysplasia that has material basis in heterozygous mutation in the EDARADD gene on chromosome 1q42-q43.

Genes annotated directly (1):
- EDARADD (EDAR associated via death domain): IAGP from OMIM; IAGP from ClinVar PMID:11780064; IAGP from ClinVar PMID:17354266; 4 more

Identifier: DOID:0111653
Synonyms: ECTD11A; ectodermal dysplasia 11A, hypohidrotic/hair/tooth type, autosomal dominant; HED
Parent terms: is a autosomal dominant disease; is a hypohidrotic ectodermal dysplasia
